hematopoietic stem cell migration (GO:0035701)
Danio rerio, FishEnrichr library GO Biological Process GeneRIF Predicted zscore

Set type: genes predicted for the term from their co-expression with genes already linked to it

Genes (101):
ptgs2a, pdgfrb, pkd2, ltbp3, col12a1b, optn, ednraa, furina, inhbb, il1b, mpx, cav1, piezo1, gadd45aa, fosl2, itga8, dusp6, jupa, ahr2, fn1b, mmp11a, aqp3a, sparc, ptges, clu,
cyp26b1, mmp15a, tnfrsf1a, hes1, xbp1, krt8, rpl5a, spi1b, aldh1a2, yap1, kank3, jag1b, ctsk, jdp2b, col1a1a, kitlga, cebp1, mmp14b, flna, nme2b.1, twist3, trpv1, loxl3b, klf2b, cldnb,
ccdc80, creb3l2, mafba, grna, mdka, msna, fzd2, vap, quob, itgb1a, wls, and1, mmp14a, pdgfra, hspg2, tlr5b, ddit3, cebpa, ackr3b, ehd1b, col1a1b, fn1a, cfl1l, spry4, lum,
sdc4, crabp2a, tlr5a, cxcl18b, adgrg6, mmp13a.1, il6st, net1, acvrl1, il4r.1, socs3a, gadd45ab, myo1cb, tp63, tgfb1a, gna12a, col12a1a, cavin1b, prdm5, cdon, cd2ap, and2, igf2b, rnf213a, mmp11b,
tgfb3
